Organism: Homo sapiens
Source: Enrichr library Virus-Host PPI P-HIPSTer 2020
Set type: human proteins that interact, or are predicted to interact, with a virus or viral protein
Resource: http://phipster.org/

Genes (45):
- HSPA4 (heat shock protein family A (Hsp70) member 4)
- ATM (ATM serine/threonine kinase)
- HBM (hemoglobin subunit mu)
- TRIB3 (tribbles pseudokinase 3)
- BAG3 (BAG cochaperone 3)
- EGFR (epidermal growth factor receptor)
- UBC (ubiquitin C)
- SUMO2 (small ubiquitin like modifier 2)
- NPM1 (nucleophosmin 1)
- YWHAZ (tyrosine 3-monooxygenase/tryptophan 5-monooxygenase activation protein zeta)
- STAT3 (signal transducer and activator of transcription 3)
- ESR1 (estrogen receptor 1)
- CYC1 (cytochrome c1)
- PLS3 (plastin 3)
- YWHAG (tyrosine 3-monooxygenase/tryptophan 5-monooxygenase activation protein gamma)
- BRCA1 (BRCA1 DNA repair associated)
- HDAC1 (histone deacetylase 1)
- CDK2 (cyclin dependent kinase 2)
- SFN (stratifin)
- APP (amyloid beta precursor protein)
- GRB2 (growth factor receptor bound protein 2)
- PSMD1 (proteasome 26S subunit, non-ATPase 1)
- CUL5 (cullin 5)
- EZR (ezrin)
- YWHAE (tyrosine 3-monooxygenase/tryptophan 5-monooxygenase activation protein epsilon)
- POU2F1 (POU class 2 homeobox 1)
- ELAVL1 (ELAV like RNA binding protein 1)
- CUL1 (cullin 1)
- TAP2 (transporter 2, ATP binding cassette subfamily B member)
- MSN (moesin)
- TP53 (tumor protein p53)
- ALB (albumin)
- YWHAH (tyrosine 3-monooxygenase/tryptophan 5-monooxygenase activation protein eta)
- ATP1B1 (ATPase Na+/K+ transporting subunit beta 1)
- ING2 (inhibitor of growth family member 2)
- CD8A (CD8 subunit alpha)
- CD55 (CD55 molecule (Cromer blood group))
- YWHAB (tyrosine 3-monooxygenase/tryptophan 5-monooxygenase activation protein beta)
- TERF2 (telomeric repeat binding factor 2)
- YWHAQ (tyrosine 3-monooxygenase/tryptophan 5-monooxygenase activation protein theta)
- ACTN4 (actinin alpha 4)
- RAD23B (RAD23 nucleotide excision repair protein B)
- CXADR (CXADR cell adhesion molecule)
- TCERG1 (transcription elongation regulator 1)
- CUL3 (cullin 3)

Gene list: Echovirus E16 3D
